Organism: Bos taurus
Source: Gene Ontology annotations
Aspect: biological process
Evidence codes: IBA biological aspect of ancestor; IDA direct assay; IEA electronic annotation; ISS sequence or structural similarity

Genes annotated directly (6):
- ALOX15: involved in, IDA PMID:1539676; IBA; IEA
- ALOX5: involved in, IBA
- CYP2D6 (cytochrome P450 family 2 subfamily D member 6): involved in, IBA
- GPX1 (glutathione peroxidase 1): involved in, ISS; IEA
- GPX4 (glutathione peroxidase 4): involved in, ISS; IEA
- PLA2G4A (phospholipase A2 group IVA): involved in, ISS; IEA

Genes annotated directly: involved in, IEA (5):
EPHX1, ALOX12E, MGST3, CYP1B1, PLA2G2F

Genes annotated directly: involved in, IBA; IEA (6):
DAGLB ALOX15B ALOX12B DAGLA ALOXE3 ALOX12

Further genes annotated to more specific terms (15):
CYP2E1, CYP2C282, CYP2F1, CYP2B39, PTGES3, CYP2C88, CYP2U1, CYP2C23, PRXL2B, CYP2C87, CYP2C281, PTGS1, CYP2B6, E1B8U6, PTGS2

GO term: arachidonate metabolic process
The chemical reactions and pathways involving arachidonic acid, a straight chain fatty acid with 20 carbon atoms and four double bonds per molecule. Arachidonic acid is the all-Z-(5,8,11,14)-isomer.
Identifier: GO:0019369
Synonyms: arachidonic acid metabolic process; arachidonic acid metabolism
Parent terms: is a long-chain fatty acid metabolic process; is a icosanoid metabolic process; is a unsaturated fatty acid metabolic process; is a olefinic compound metabolic process
Child terms with annotated genes: cyclooxygenase pathway (4); epoxygenase P450 pathway (10); omega-hydroxylase P450 pathway (1)
